Organism: Candida albicans SC5314
Source: Gene Ontology annotations
Aspect: molecular function
Evidence codes: IEA electronic annotation

Genes annotated directly (1):
- TRP3: enables, IEA

GO term: indole-3-glycerol-phosphate lyase activity
Catalysis of the reaction: (1S,2R)-1-C-(indol-3-yl)glycerol 3-phosphate = indole + D-glyceraldehyde 3-phosphate.
Identifier: GO:0033984
Parent terms: is a aldehyde-lyase activity
